Organism: Arabidopsis thaliana
Source: Gene Ontology annotations
Aspect: molecular function
Evidence codes: IBA biological aspect of ancestor; IDA direct assay; IEA electronic annotation

Genes annotated directly (3):
- AT3G12775 (ubiquitin-conjugating enzyme family protein): enables, IBA
- FUS9 (Ubiquitin-conjugating enzyme family protein): enables, IBA
- PEX4 (peroxin4): enables, IDA PMID:35595097; IEA; IBA

Genes annotated directly: enables, IEA; IBA (29):
AT1G53023, UBC27, UBC3, UBC36, UBC25, UBC37, UBC5, UBC16, UBC18, UBC34, UBC4, UBC7, UBC14, UBC26, UBC23, PHO2, UBC6, UBC32, UBC19, UBC1, UBC17, UBC20, AT1G53025, UBC13, UBC33,
ATUBC2-1, UBC35, UBC2, UBC22

Genes annotated directly: enables, IEA (9):
UBC12 AT2G32790 UBC8 UBC28 UBC31 UBC10 UBC11 UBC29 UBC30

GO term: ubiquitin conjugating enzyme activity
Isoenergetic transfer of ubiquitin from one protein to another via the reaction X-ubiquitin + Y = Y-ubiquitin + X, where both the X-ubiquitin and Y-ubiquitin linkages are thioester bonds between the C-terminal glycine of ubiquitin and a sulfhydryl side group of a cysteine residue.
Identifier: GO:0061631
Parent terms: is a ubiquitin-protein transferase activity; is a ubiquitin-like protein conjugating enzyme activity
